Set: Chorioretinal abnormality
Species: Homo sapiens
Database: Enrichr library DisGeNET
Set type: genes associated with a disease
Resource: https://www.disgenet.org

Genes (33):
ALMS1, B9D1, B9D2, CC2D2A, CEP290, CSPP1, HLA-A, MKS1, MT-TE, MT-TK, MT-TL1, NDP, PEX1, PEX10, PEX11B, PEX12, PEX13, PEX14, PEX16, PEX19, PEX2, PEX26, PEX3, PEX5, PEX6,
RPGRIP1, RPGRIP1L, TCTN2, TMEM107, TMEM216, TMEM231, TMEM67, WDPCP
